PMC2949386__F6
Homo sapiens, Harmonizome dataset PFOCR Pathway Figure Associations 2024

Preclinical Evaluation of Novel Triphenylphosphonium Salts with Broad-Spectrum Activity (Pathway Figure Optical Character Recognition, )

Study: PMC2949386
Link: https://pfocr.wikipathways.org/figures/PMC2949386__F6.html
Set type: pathway
Association: protein-pathway associations extracted from figures in published literature
Measurement: association by literature curation

Genes (11):
- PXN (paxillin)
- RAF1 (Raf-1 proto-oncogene, serine/threonine kinase)
- HGF (hepatocyte growth factor)
- PTPN11 (protein tyrosine phosphatase non-receptor type 11)
- CRKL (CRK like proto-oncogene, adaptor protein)
- FOS (Fos proto-oncogene, AP-1 transcription factor subunit)
- PTGS2 (prostaglandin-endoperoxide synthase 2)
- STAT3 (signal transducer and activator of transcription 3)
- PTK2 (protein tyrosine kinase 2)
- GRB2 (growth factor receptor bound protein 2)
- JUN (Jun proto-oncogene, AP-1 transcription factor subunit)
